Set: Colitis
Species: Homo sapiens
Database: Enrichr library Jensen DISEASES
Set type: genes associated with a disease
Resource: http://diseases.jensenlab.org/

Genes (24):
ACADS, AQP8, CATSPER3, CTLA4, CXCL2, HMOX1, IRAK1, MPO, MUC2, NOD1, NOS2, PTGS2, PTPN2, RAG1, RETNLB, SELL, SERPINA1, SIGIRR, ST8SIA2, STX1A, STX2, TBX21, TMEM201, TNFRSF1B
